Organism: Mus musculus
Source: miEAA, miRTarBase mature

microRNAs (1):
mmu-miR-9-5p

microRNA set: Ufl1
